Gene set: Zinc finger, SWIM-type
Species: Homo sapiens
Database: Enrichr library InterPro Domains 2019
Set type: genes whose proteins contain a domain or belong to a family
Resource: https://www.ebi.ac.uk/interpro/

Genes (9):
MAP3K1 ZSWIM1 ZSWIM2 ZSWIM3 ZSWIM4 ZSWIM5 ZSWIM6 ZSWIM7 ZSWIM8
